# tRNA 5-taurinomethyluridine synthase activity

Organism: Mus musculus
Source: Gene Ontology annotations
Aspect: molecular function
Evidence codes: IBA biological aspect of ancestor; IEA electronic annotation; ISO sequence orthology; ISS sequence or structural similarity

Catalysis of the reaction: 5,10-methylenetetrahydrofolate + taurine + GTP + H2O + uridine34 in tRNA + A = 7,8-dihydrofolate + GDP + phosphate + 5-taurinomethyluridine34 in tRNA + H+ + AH2.

Genes annotated directly (2):
- Gtpbp3 (GTP binding protein 3): contributes to, ISS (occurs in mitochondrion); IEA; ISO | enables, ISO
- Mto1 (mitochondrial tRNA translation optimization 1): contributes to, ISS (occurs in mitochondrion); IBA; ISO | enables, ISS; ISO

Identifier: GO:0160236
Parent terms: is a transferase activity; is a catalytic activity, acting on a tRNA
